# PMC3102637-1471-2105-12-99-S2.XLSX-11 Sigpathways In AA P 0 001-Unnamed 25 TEAD1

Organism: Homo sapiens
Source: Enrichr library Rummagene transcription factors
Set type: gene sets mined from supplementary tables of open-access papers
Resource: https://rummagene.com/

Genes (11):
- ADCY4 (adenylate cyclase 4)
- ADRA1D (adrenoceptor alpha 1D)
- ADRB2 (adrenoceptor beta 2)
- ARAF (A-Raf proto-oncogene, serine/threonine kinase)
- CHRNB3 (cholinergic receptor nicotinic beta 3 subunit)
- COL11A2 (collagen type XI alpha 2 chain)
- EFNA4 (ephrin A4)
- GALNT17 (polypeptide N-acetylgalactosaminyltransferase 17)
- GNAS (GNAS complex locus)
- GRM1 (glutamate metabotropic receptor 1)
- ITGA2 (integrin subunit alpha 2)

Study: PMC3102637
